# positive regulation of muscle cell differentiation

Organism: Macaca mulatta
Source: Gene Ontology annotations
Aspect: biological process
Evidence codes: IEA electronic annotation

Any process that activates or increases the frequency, rate or extent of muscle cell differentiation.

Genes annotated directly: involved in, IEA (6):
- MYOD1 (myogenic differentiation 1)
- CAMK1 (calcium/calmodulin dependent protein kinase I)
- MAPK11 (mitogen-activated protein kinase 11)
- MAPK14 (mitogen-activated protein kinase 14)
- MDM2 (MDM2 proto-oncogene)
- MAML1 (mastermind like transcriptional coactivator 1)

Further genes annotated to more specific terms (36):
- ACTN3 (actinin alpha 3)
- ARRB2 (arrestin beta 2)
- ATP11A (ATPase phospholipid transporting 11A)
- BMP10 (bone morphogenetic protein 10)
- BMP4 (bone morphogenetic protein 4)
- CTH (cystathionine gamma-lyase)
- CYP26B1 (cytochrome P450 family 26 subfamily B member 1)
- EDN1 (endothelin 1)
- EFEMP2 (EGF containing fibulin extracellular matrix protein 2)
- ENG (endoglin)
- GPER1 (G protein-coupled estrogen receptor 1)
- GSK3B (glycogen synthase kinase 3 beta)
- IGF1 (insulin like growth factor 1)
- KIT (KIT proto-oncogene, receptor tyrosine kinase)
- LMOD3 (leiomodin 3)
- MEF2C (myocyte enhancer factor 2C)
- MESP1 (mesoderm posterior bHLH transcription factor 1)
- MMP14 (matrix metallopeptidase 14)
- MYF5 (myogenic factor 5)
- MYF6 (myogenic factor 6)
- MYOCD (myocardin)
- MYOG (myogenin)
- NOTCH1 (notch receptor 1)
- NOTCH2 (notch receptor 2)
- NOTCH4 (notch receptor 4)
- OLFM2 (olfactomedin 2)
- PIEZO1 (piezo type mechanosensitive ion channel component 1)
- PROX1 (prospero homeobox 1)
- RBM24 (RNA binding motif protein 24)
- SHH (sonic hedgehog signaling molecule)
- SHOX2 (SHOX homeobox 2)
- SIRT1 (sirtuin 1)
- SMYD1 (SET and MYND domain containing 1)
- SOD2 (superoxide dismutase 2)
- TGFB1 (transforming growth factor beta 1)
- TTN (titin)

Identifier: GO:0051149
Synonyms: up regulation of muscle cell differentiation; up-regulation of muscle cell differentiation; upregulation of muscle cell differentiation
Parent terms: is a positive regulation of cell differentiation; is a regulation of muscle cell differentiation
Regulates: positively regulates muscle cell differentiation
Child terms with annotated genes: positive regulation of smooth muscle cell differentiation (13); positive regulation of striated muscle cell differentiation (26)
